Organism: Homo sapiens
Source: Harmonizome dataset GO Molecular Function Annotations 2015
Set type: molecular function

Genes (86):
SRRM2 NCOA1 TDRD7 NPAT RBPJ BIRC2 SMARCE1 SLC6A3 FEZ1 SMARCC1 NCOA3 SNCA KCNIP2 APTX KCNIP1 NCOR2 UNC13A MECP2 TGFB1 PDLIM5 SDCBP RPS21 PDCD10 NFE2 VPS25
PARP1 ALOX5AP ERCC4 EXOC4 ACOX1 HESX1 HDAC1 MAU2 MORF4L1 SYNGR3 EIF5A CSNK2A1 KCNB1 GTF2H3 TRAF6 STX5 DAXX STX1A RPA2 EIF3E MEN1 MNAT1 PEX5 ZWINT ERCC6
CHMP6 SCFD1 YWHAQ SLA2 GRIN2C EXOC2 ERCC3 TSC1 RELA NBN GAD1 THAP7 TBL1XR1 STXBP1 PEX14 ATM PIAS3 CSNK2A2 SUV39H1 RND2 PEX19 EXOC5 ERCC5 LACRT ALG2
SMARCA4 DCN NIPBL DCTN4 TAF11 ERCC2 HAX1 GLRX ACTN4 VWF TP53

Gene set: protein n-terminus binding
Interacting selectively and non-covalently with a protein N-terminus, the end of any peptide chain at which the 2-amino (or 2-imino) function of a constituent amino acid is not attached in peptide linkage to another amino-acid residue. (Gene Ontology, GO_0047485)
Link: http://amigo.geneontology.org/amigo/term/GO:0047485
